# Anaplastic Oligodendroglioma

Organism: Homo sapiens
Source: DisGeNET, curated associations
Class: Neoplastic Process

Associated genes (8):
- IDH2 (isocitrate dehydrogenase (NADP(+)) 2): score 0.58; CTD, ORPHANET; 8 papers
- IDH1 (isocitrate dehydrogenase (NADP(+)) 1): score 0.40; CTD; 1 papers
- DTX1 (deltex E3 ubiquitin ligase 1): score 0.30; CTD; 1 papers
- GDNF (glial cell derived neurotrophic factor): score 0.30; CTD; 1 papers
- HES1 (hes family bHLH transcription factor 1): score 0.30; CTD; 1 papers
- HEY1 (hes related family bHLH transcription factor with YRPW motif 1): score 0.30; CTD; 1 papers
- POT1 (protection of telomeres 1): score 0.30; ORPHANET; 1 papers
- GFOD3P (Gfo/Idh/MocA-like oxidoreductase domain containing 3, pseudogene): score 0.30; CTD; 1 papers

UMLS: C0334590
